MYADML (Homo sapiens): relations recorded in MSigDB transcription factor motif sets

MYADML has its expression controlled by POU3F2; SRF; TCF3.